Phenotype: embryonic cardioblast
Species: Drosophila melanogaster
Database: FlyBase phenotype annotations (phenotypic class, or the anatomical structure affected)
Description: Embryonic precursor of a cardial cell, which forms part of the inner, contractile layer of the dorsal vessel. These cells become morphologically distinct during stage 14, when they stretch, flatten and develop dorsally directed processes (Campos-Ortega and Hartenstein, 1997). During dorsal closure, they are squeezed between the amnioserosa and epidermis, and the cardioblasts of either side meet at the dorsal midline once the amnioserosa separates from the epidermis (Campos-Ortega and Hartenstein, 1997). The dorsal vessel is formed when the lateral edges of the cardioblasts curve around ventrally to meet and interdigitate leaving a medial lumen (Campos-Ortega and Hartenstein, 1997). These cells do not finish differentiating into specialized subtypes until after larval hatching (Lehmacher et al., 2012).
Identifier: FBbt:00007321
Synonyms: embryonic cardiomyoblast
Parent terms: is a dorsal vessel wall cell
Child terms with annotated genes: embryonic heart cardioblast (19); embryonic ostial cardioblast (5)

Genes whose perturbation gives this phenotype (19):
- bib (big brain): bib<S1538> (increased number) PMID:29869981
- CAP (CAP): CAP<42b> PMID:32469960; CAP<49e> PMID:32469960; CAP<49e> (increased number) PMID:34323270
- Delta (delta): Delta<9P> PMID:21382367
- edl (ETS-domain lacking): edl<k06602> PMID:29869981
- Egfr (Epidermal growth factor receptor): Egfr<S0167> PMID:29869981; Egfr<f2> PMID:29869981; Egfr<S2561> PMID:29869981; 3 more
- ena (enabled): ena<GC5> PMID:33587326; ena<23> PMID:33587326
- htl (heartless): htl<YY262> PMID:29869981
- lbe (ladybird early): lbe<eve.SS> PMID:19233157
- mam (mastermind): mam<S4648> (increased number) PMID:29869981; mam<S0669> (increased number) PMID:29869981
- mid (midline): mid<S2961> PMID:29869981; mid<S0021> PMID:29869981
- Msp300 (Muscle-specific protein 300 kDa): Msp300<sz75> (increased number) PMID:34323270
- numb (numb): numb<S3992> PMID:29869981; numb<S4439> PMID:29869981; numb<S1342> PMID:29869981
- pnt (pointed): pnt<Δ88> (increased number) PMID:29869981
- pyr (pyramus): pyr<18> PMID:19515694
- raw (raw): raw<1> PMID:22114909
- S (Star): S<B0453> PMID:29869981; S<S4550> PMID:29869981
- spi (spitz): spi<S3384> PMID:29869981; spi<1> PMID:29869981
- WASp (WASp): WASp<3> (increased number) PMID:34323270
- Wnt4 (Wnt oncogene analog 4): Wnt4<EMS23> (embryonic stage 14) PMID:26994311

Further genes annotated to more specific terms (13):
Dscam1 fra fzr kuz Mmp1 Mmp2 mys robo1 robo2 scb sli spdo unc-5
